flight muscle cell
Drosophila melanogaster, Alliance of Genome Resources curated wild-type expression

Any muscle cell (FBbt:00005074) that is part of some flight muscle (FBbt:00058881).

Identifier: FBbt:00003360
Parent terms: is a somatic muscle cell of mesothorax; is a trunk mesoderm derivative; part of flight muscle
Child terms with annotated genes: indirect flight muscle cell (78); muscle cell of flight control muscle (16)

Genes expressed here (12):
- Ald1 (Aldolase 1): (adult stage, immunohistochemistry) PMID:12756285
- bib (big brain): (third instar larval stage, immunohistochemistry) PMID:9367444
- bru1 (bruno 1): (pharate adult stage P11, immunohistochemistry) PMID:25246617; (pharate adult stage P12, immunohistochemistry) PMID:25246617; 17 more
- fru (fruitless): (pharate adult stage P8, immunohistochemistry) PMID:10861565; (adult stage, immunohistochemistry) PMID:10861565; 1 more
- Gapdh1 (Glyceraldehyde 3 phosphate dehydrogenase 1): (adult stage, immunohistochemistry) PMID:12756285
- Gpdh1 (Glycerol-3-phosphate dehydrogenase 1): (adult stage, immunohistochemistry) PMID:12756285
- Pgk (Phosphoglycerate kinase): (adult stage, immunohistochemistry) PMID:12756285
- Pglym78 (Phosphoglyceromutase 78): (adult stage, immunohistochemistry) PMID:12756285
- sd (scalloped): (embryonic stage 16, immunohistochemistry) PMID:23389965
- TBPH (TAR DNA-binding protein-43 homolog): (adult stage, immunohistochemistry) PMID:23727833
- Tpi (Triose phosphate isomerase): (adult stage, immunohistochemistry) PMID:12756285
- whd (withered): (adult stage, RT-PCR) PMID:20061394

Further genes annotated to more specific terms (78):
- Act79B (Actin 79B)
- Act88F (Actin 88F)
- Actn (alpha actinin)
- Akt (Akt kinase)
- ap (apterous)
- Atpalpha (Na pump alpha subunit)
- b (black)
- babo (baboon)
- betaTub60D (beta-Tubulin at 60D)
- blow (blown fuse)
- bt (bent)
- Bx (Beadex)
- Cbp53E (Calbindin 53E)
- Cf2 (Chorion factor 2)
- CG4239 (uncharacterized protein)
- Coq2 (Coenzyme Q biosynthesis protein 2)
- cpb (capping protein beta)
- Cyfip (Cytoplasmic FMR1 interacting protein)
- Cyt-b5-r (Cytochrome b5-related)
- DAAM (Dishevelled Associated Activator of Morphogenesis)
- Dgk (Diacyl glycerol kinase)
- dia (diaphanous)
- dsx (doublesex)
- ebd1 (earthbound 1)
- ewg (erect wing)
- fliI (flightless I)
- fln (flightin)
- Gdap1 (Gdap1)
- GstS1 (Glutathione S transferase S1)
- htl (heartless)
- Itpr (Inositol 1,4,5,-trisphosphate receptor)
- kirre (kin of irre)
- Klp68D (Kinesin-like protein at 68D)
- Lnk (Lnk)
- mbc (myoblast city)
- mbl (muscleblind)
- Mef2 (Myocyte enhancer factor 2)
- Mhc (Myosin heavy chain)
- mib2 (mind bomb 2)
- Mlc1 (Myosin alkali light chain 1)
- nerfin-1 (nervous fingers 1)
- neur (neuralized)
- nrm (neuromusculin)
- nrv1 (nervana 1)
- Obsc (Obscurin)
- Opa1 (Optic atrophy 1)
- qm (quemao)
- Rbf (Retinoblastoma-family protein)
- Rbfox1 (RNA-binding Fox protein 1)
- RhoGAP68F (Rho GTPase activating protein at 68F)
- RyR (Ryanodine receptor)
- salm (spalt major)
- sals (sarcomere length short)
- SCAR (SCAR)
- Scp1 (Sarcoplasmic calcium-binding protein 1)
- sing (singles bar)
- sls (sallimus)
- sns (sticks and stones)
- ste24a (prenyl protease type I)
- Strn-Mlck (Stretchin-Mlck)
- superdeath (Suppressor of ER stress-induced death)
- Syt12 (Synaptotagmin 12)
- Tig (Tiggrin)
- Tm1 (Tropomyosin 1)
- tmod (tropomodulin)
- TpnC4 (Troponin C isoform 4)
- TpnC41C (Troponin C at 41C)
- unc-45 (uncoordinated 45)
- up (upheld)
- VAChT (Vesicular acetylcholine transporter)
- vg (vestigial)
- Vha16-1 (Vacuolar H[+] ATPase 16kD subunit 1)
- Vha68-1 (Vacuolar H[+] ATPase 68kD subunit 1)
- wupA (wings up A)
- Zasp52 (Z band alternatively spliced PDZ-motif protein 52)
- Zasp66 (Z band alternatively spliced PDZ-motif protein 66)
- Zasp67 (Z band alternatively spliced PDZ-motif protein 67)
- zormin (zormin)
